Organism: Homo sapiens
Source: GeneSigDB
Tissue: Stem Cell
Study organism: Human
Platform: Custom cDNA Array
Source paper: PMID 19224407, Table41

Genes (12):
- CCN1 (cellular communication network factor 1)
- TFPI2 (tissue factor pathway inhibitor 2)
- S100A6 (S100 calcium binding protein A6)
- ANXA1 (annexin A1)
- RGS4 (regulator of G protein signaling 4)
- INHBA (inhibin subunit beta A)
- IER3 (immediate early response 3)
- TGFB1 (transforming growth factor beta 1)
- LOX (lysyl oxidase)
- CCN2 (cellular communication network factor 2)
- CD44 (CD44 molecule (IN blood group))
- GLIPR1 (GLI pathogenesis related 1)

Signature: StemCell_Menicanin09_13genes
Table 4 Genes highly expressed (> 8 fold) by MSCs derived from the bone marrow  amniotic fluid  amniotic membrane and cord blood in comparison to fetal organs
